MP_ABSENT_TEETH
Mus musculus, MSigDB 2026.2.Mm, Mammalian Phenotype Ontology

absence of all of the bony structures of the upper and lower jaws used in mastication

Exact source: MP:0030610

Members (16):
- Snx10 (sorting nexin 10)
- Trp63 (transformation related protein 63)
- Fgfr2 (fibroblast growth factor receptor 2)
- Csf1 (colony stimulating factor 1 (macrophage))
- Slc6a3 (solute carrier family 6 (neurotransmitter transporter, dopamine), member 3)
- Lrrk1 (leucine-rich repeat kinase 1)
- Amelx (amelogenin, X-linked)
- Fos (Fos proto-oncogene, AP-1 transcription factor subunit)
- Myzap (myocardial zonula adherens protein)
- Npepps (aminopeptidase puromycin sensitive)
- Lef1 (lymphoid enhancer binding factor 1)
- Evc2 (EvC ciliary complex subunit 2)
- Tcirg1 (T cell, immune regulator 1, ATPase, H+ transporting, lysosomal V0 protein A3)
- Zzef1 (zinc finger, ZZ-type with EF hand domain 1)
- Bcorl1 (BCL6 co-repressor-like 1)
- Pax9 (paired box 9)
